GO term: protein localization to adherens junction
Species: Bos taurus
Database: Gene Ontology annotations
Description: Any process in which a protein is transported to, and/or maintained at the adherens junction.
Identifier: GO:0071896
Synonyms: protein localisation in adherens junction; protein localisation in cell-cell adherens junction; protein localisation to adherens junction; protein localisation to cell-cell adherens junction; protein localization in adherens junction; protein localization in cell-cell adherens junction
Parent terms: is a protein localization to cell-cell junction
Aspect: biological process
Evidence codes: IBA biological aspect of ancestor; IEA electronic annotation

Genes annotated directly (3):
- SCRIB (scribble planar cell polarity protein): involved in, IEA
- MPP7 (MAGUK p55 scaffold protein 7): involved in, IBA
- ACTB (actin beta): involved in, IEA
